# Norovirus Hu/GII/Seoul1488/KOR/2011 major capsid protein

Organism: Homo sapiens
Source: Enrichr library Virus-Host PPI P-HIPSTer 2020
Set type: human proteins that interact, or are predicted to interact, with a virus or viral protein
Resource: http://phipster.org/

Genes (55):
- PFAS (phosphoribosylformylglycinamidine synthase)
- TERF1 (telomeric repeat binding factor 1)
- ERBB3 (erb-b2 receptor tyrosine kinase 3)
- CD8A (CD8 subunit alpha)
- IGSF8 (immunoglobulin superfamily member 8)
- BAG3 (BAG cochaperone 3)
- VCAM1 (vascular cell adhesion molecule 1)
- TARS1 (threonyl-tRNA synthetase 1)
- YWHAQ (tyrosine 3-monooxygenase/tryptophan 5-monooxygenase activation protein theta)
- AP2A1 (adaptor related protein complex 2 subunit alpha 1)
- YWHAE (tyrosine 3-monooxygenase/tryptophan 5-monooxygenase activation protein epsilon)
- SFN (stratifin)
- ARHGEF4 (Rho guanine nucleotide exchange factor 4)
- SUMO2 (small ubiquitin like modifier 2)
- HLA-A (major histocompatibility complex, class I, A)
- APP (amyloid beta precursor protein)
- SRC (SRC proto-oncogene, non-receptor tyrosine kinase)
- KIR3DS1 (killer cell immunoglobulin like receptor, three Ig domains and short cytoplasmic tail 1)
- STAT3 (signal transducer and activator of transcription 3)
- FLNA (filamin A)
- STAT1 (signal transducer and activator of transcription 1)
- UBD (ubiquitin like modifier D)
- YWHAB (tyrosine 3-monooxygenase/tryptophan 5-monooxygenase activation protein beta)
- LGALS1 (galectin 1)
- SQSTM1 (sequestosome 1)
- THBS1 (thrombospondin 1)
- YWHAG (tyrosine 3-monooxygenase/tryptophan 5-monooxygenase activation protein gamma)
- EGFR (epidermal growth factor receptor)
- EZR (ezrin)
- MSN (moesin)
- ERBB2 (erb-b2 receptor tyrosine kinase 2)
- CTNNB1 (catenin beta 1)
- GRK2 (G protein-coupled receptor kinase 2)
- EP300 (EP300 lysine acetyltransferase)
- LILRB1 (leukocyte immunoglobulin like receptor B1)
- NFKB1 (nuclear factor kappa B subunit 1)
- FN1 (fibronectin 1)
- TRIM21 (tripartite motif containing 21)
- BRCA1 (BRCA1 DNA repair associated)
- PIK3R1 (phosphoinositide-3-kinase regulatory subunit 1)
- PSMB6 (proteasome 20S subunit beta 6)
- YWHAH (tyrosine 3-monooxygenase/tryptophan 5-monooxygenase activation protein eta)
- YWHAZ (tyrosine 3-monooxygenase/tryptophan 5-monooxygenase activation protein zeta)
- RELA (RELA proto-oncogene, NF-kB subunit)
- B2M (beta-2-microglobulin)
- TERF2 (telomeric repeat binding factor 2)
- ATM (ATM serine/threonine kinase)
- UBC (ubiquitin C)
- SUMO1 (small ubiquitin like modifier 1)
- ITGA4 (integrin subunit alpha 4)
- CSNK2A1 (casein kinase 2 alpha 1)
- GRB2 (growth factor receptor bound protein 2)
- NPM1 (nucleophosmin 1)
- LILRB2 (leukocyte immunoglobulin like receptor B2)
- CDK2 (cyclin dependent kinase 2)
